Organism: Homo sapiens
Source: DIANA-TarBase v9

Targets supported by HITS-CLIP (410):
AP3S1, WASF3, SHD, TGFBR2, RTN3, NUP98, SIRT1, CSDE1, PRR14L, RLF, VAPA, CLASP2, SYT14, RANBP9, SCFD1, MPZL1, KIF26B, CANX, ZNF292, PIGG, GAD1, STXBP5, PIK3R3, CDC27, RPN2,
MAP1B, MTPN, IDI1, SMARCA5, TBC1D9, CLOCK, EIF1AX, SMARCC2, ADCY7, TRIM2, CHSY3, TTC39B, NUCKS1, MTURN, RALGAPA1, HSP90AB1, ANKRD28, KIAA0232, RPN1, CDH2, VMA21, ID3, NCOA7, SLC39A3, SPOCK1,
NOL4L, COL4A1, CHCHD3, ATP5MC1, KREMEN2, ARRDC4, PPM1A, ZC3H13, SH3RF1, SCAP, IRS2, SCN2A, PRNP, UTRN, PSME4, OLFM3, ARAP1, MAP3K1, TMEFF1, PPME1, KLHL24, PCDHA8, ADAMTS1, FAIM2, TUG1,
DMD, PTGS2, COL8A1, PIM3, CBX4, FOLH1, FAM13B, TTC19, CTDNEP1, SLITRK1, MORC2, DHX36, ENSG00000290315, NDUFB5, JKAMP, ATF6, GDAP1L1, SCD, EHD3, PRKRA, NFAT5, SNN, USP9Y, ENSG00000273734, PCDHA13,
DHX16, PRDX1, MARCHF6, FYCO1, LRRC49, RB1CC1, ODF2L, CEMIP2, CAMK1D, MAP2, PLEKHH1, CRIPT, ORC4, TRPC5, ARHGEF12, AKIRIN2, NRXN1, SPPL2B, CALM3, GLCE, CDON, WDR17, RPS24, NUDT18, PCDHA9,
PLD5, TMEM87A, KDM2B, SEH1L, IRGQ, SRP72, REPS2, RAB7A, SPTLC2, MSH4, SRCIN1, C11orf87, GNAI2, PANK3, TSEN15, GPRASP2, CLN8, DZIP3, HSDL1, LRRC8B, PA2G4, ZNF516, UNC13A, EIF5B, PCDHA5,
SLC6A17, MGA, FAT3, TOP2B, MDC1, MYCBP2, TIAM2, ARPC2, SLC35F6, TM9SF2, ARID1B, GUCD1, SUN2, PDE1B, KDM1B, PCDHA1, SORBS1, MRPL22, PHTF2, ENSG00000268173, PCDHA11, NDRG1, RSBN1, TMEM25, MPV17L2,
ANK2, ARID1A, CELF1, ADCY3, TMEM59, EIF4G1, INTS10, GJA1, ETV5, SEC31A, TMEM130, ZHX1, SEC16A, KBTBD11-OT1, RPL18A, IGF2BP3, MYO1B, THOC2, USP32, CNTN4, HSPB3, ATR, ASTN1, POGLUT3, ENPP4,
ELN, TET3, DTNA, MSANTD4, UCHL5, ZDHHC21, FAR1, ZFAT, TXNRD1, MPRIP, ASPNAT, DNAJC6, WDR75, ATP2A2, GCN1, ACTL6A, PLEKHM3, PCDHAC1, TARDBP, PCDHA12, TTC17, RP2, SH3PXD2A, YEATS2, LRRC58,
SHTN1, DLD, NDFIP2, GPR180, YBX3, DHX29, LMTK2, TBCEL, MOSPD2, NFATC4, ENSG00000285542, CHRNB2, RC3H2, ESYT2, KIF21A, ATP6AP2, PREP, UGP2, MARCHF7, EPHA5, NUDT21, CADM4, BACH2, MTDH, UBE2K,
GRINA, EIF4G3, SUV39H2, NLGN1, SDCBP, NNT, LTN1, SIDT2, ALDOC, PLEKHM2, AP4E1, PCDHA6, MSANTD3-TMEFF1, CCT4, RMND5A, FAM135B, ACVR1B, ZNF644, FBXO21, ENSG00000264324, PCDHA4, OLFM1, KDM7A, SPOCK3, XPO7,
MTCL3, PGM2L1, ENSG00000257411, GMFB, CASC3, PIK3R1, VWF, MYADM, PTBP2, ATRN, CCSER1, UBXN4, NLRX1, ENTPD7, MIER3, NVL, PROSER1, UFSP2, CSPG4, DCTN1, PCDHA2, AFF4, SERPINI1, ABHD2, CDK8,
ELOVL5, EPOR, LATS1, UBA1, FASN, KDM5A, ALCAM, HNRNPH3, TMEM33, COPA, LONRF2, SLC12A5, BTBD10, HDLBP, ENSG00000255330, SLC2A1, ZIC2, CPT1A, CNTN1, RARS1, TUBB2A, CASKIN1, ABHD8, PACS1, ERLIN2,
SLBP, RFX7, ZNF264, MKI67, SEC23IP, FOXN2, CNDP1, ARID3A, CDKL2, STRN3, EPB41L3, TPP2, SHB, LUC7L3, SCG2, KMT2C, SREBF2, USP28, CCNJ, EIF1, IFI30, ZHX3, SUPT20H, NUP205, CLIC1,
KMT5B, UNC79, CD276, CLSTN1, LSM7, PEPD, DGKB, SCD5, CHMP5, GPR37, CHD9, MYC, VPS13B, ENSG00000262302, HECTD1, ECRG4, GLUL, RIOX2, PHIP, TLN1, PCDHA10, COPE, MAB21L1, MAP4K4, SESTD1,
NR3C2, ARL4C, ROBO1, MAGI2, EIF4E2, FAXC, NNMT, WDR6, NFS1, ZFPM1, TM7SF3, AGAP2, SLC40A1, HSPA4, MBNL1, CNOT6, HMOX2, TMEM120B, PCDHA7, ZER1, RPS27A, OBSL1, ARFGEF3, PRRT1, VPS53,
SRSF10, PCDHA3, ARCN1, ZRANB1, QSER1, ATP6V1A, STX12, PCDHAC2, ACACA, CPSF6

Targets supported by HITS-CLIP, PAR-CLIP (36):
- SPATS2L (spermatogenesis associated serine rich 2 like)
- DNAJC8 (DnaJ heat shock protein family (Hsp40) member C8)
- CAVIN1 (caveolae associated protein 1)
- SCAMP2 (secretory carrier membrane protein 2)
- ADH5 (alcohol dehydrogenase 5 (class III), chi polypeptide)
- SETD5 (SET domain containing 5)
- PAFAH1B1 (platelet activating factor acetylhydrolase 1b regulatory subunit 1)
- SARAF (store-operated calcium entry associated regulatory factor)
- IREB2 (iron responsive element binding protein 2)
- ZIC5 (Zic family zinc finger 5)
- DDX1 (DEAD-box helicase 1)
- SON (SON DNA and RNA binding protein)
- UGGT1 (UDP-glucose glycoprotein glucosyltransferase 1)
- AGFG1 (ArfGAP with FG repeats 1)
- TRAM1 (translocation associated membrane protein 1)
- FOXJ2 (forkhead box J2)
- ATP1A1 (ATPase Na+/K+ transporting subunit alpha 1)
- UBR5 (ubiquitin protein ligase E3 component n-recognin 5)
- MT-CO2 (mitochondrially encoded cytochrome c oxidase II)
- ZMYM2 (zinc finger MYM-type containing 2)
- FRS2 (fibroblast growth factor receptor substrate 2)
- YARS1 (tyrosyl-tRNA synthetase 1)
- MTCL2 (microtubule crosslinking factor 2)
- MDM2 (MDM2 proto-oncogene)
- SPRED1 (sprouty related EVH1 domain containing 1)
- ZFP36 (ZFP36 zinc finger CCCH-type)
- FEM1B (fem-1 homolog B)
- CCNT2 (cyclin T2)
- ZBTB5 (zinc finger and BTB domain containing 5)
- NUP160 (nucleoporin 160)
- CD81 (CD81 molecule)
- MOB1A (MOB kinase activator 1A)
- CEP76 (centrosomal protein 76)
- CLTC (clathrin heavy chain)
- ARF1 (ARF GTPase 1)
- RNF19A (ring finger protein 19A, RBR E3 ubiquitin protein ligase)

Targets supported by PAR-CLIP (259):
ABCE1, ABHD13, AFDN, AFF1, AIF1L, AKAP17A, ALG13, AMMECR1L, ANGEL2, ANKRD13B, ANKRD17, APC, ARAP2, ARL6IP1, ASH1L, ATP9A, BCOR, BLOC1S6, BMP1, BRAP, BRCC3, BRWD3, C2orf68, C5orf24, CALM2,
CAPRIN1, CBX5, CCDC182, CCNB1, CCND2, CCSAP, CCT8, CD4, CDC25A, CDC50A, CDC6, CDK4, CERS2, CHCHD10, CLDN12, CNIH1, CNOT1, COMMD2, CPEB2, CPLANE1, CRYBG1, CSNK1D, CTDSPL2, CTNND1, CXorf38,
CYBRD1, DCAF16, DCP2, DDX56, DENND2D, DGKD, DIP2A, DMPK, DOT1L, DUSP1, DUSP16, DVL3, DYNLT1, DYRK1A, EAF1, EEA1, EFNA1, EIF3I, ELF1, ELK1, ENSG00000270299, EP300, ERBIN, ERCC6, ERF,
ERP44, FHDC1, FMNL3, FOS, FSTL1, FZD1, GBF1, GIGYF1, GIT2, GK5, GNA13, GNB4, GPATCH2, GRB2, H2BC9, HBEGF, HIPK1, HM13, HOXD9, HS1BP3, HSBP1, IDH1, IGFBP7, ING3, INPP5E,
INSIG1, JOSD1, KAT5, KIAA1549, KIF20A, KIF5A, KLHDC10, KLHL21, KLHL23, KMT5C, KRTCAP2, LARP4, LONRF1, MAP2K3, MAX, MBLAC2, MCL1, MED13, MEST, MID1IP1, MLEC, MOB1B, MPDU1, MRPS30, NBR1,
NDUFAF4, NFIA, NONO, NOX1, NR4A1, NR4A3, NRTN, NSD1, NSF, NUBPL, NXF1, OXCT1, PANK2, PARM1, PAX9, PCGF2, PDE3A, PEDS1, PEX19, PIAS4, PKP4, PLAG1, PLAGL2, PLCL2, POLG,
PPARGC1B, PPFIBP1, PRRC2C, PSMD11, PSMD3, PURA, PXDN, R3HDM4, RAB30, RAB5A, RAD54L2, RALBP1, RASSF3, RBPJ, RCBTB2, RERE, REST, RETREG2, RETREG3, REV1, RHOBTB1, RIC1, RNF11, RNF111, RNF122,
RPRD2, RPS15A, RPS6, RTL10, RTL6, SBNO2, SCAF11, SCAF8, SENP1, SENP5, SF3B3, SHISA5, SKI, SLC16A1, SLC19A2, SLC1A5, SLC25A36, SLC25A44, SLC30A6, SLC35B1, SLC35H1, SLC4A7, SLC6A6, SLC7A5, SLU7,
SNRNP200, SNX11, SPARC, SPART, SREBF1, SREK1, SRSF11, STK24, STK38L, STRN, TAOK2, TBCB, TCERG1, TENT4A, TFRC, THBS1, TIPARP, TMED9, TMEM123, TMEM248, TNFRSF1A, TNPO1, TNRC6A, TNRC6B, TOP2A,
TPT1, TRAF4, TRAM2, TRERF1, TRIM28, TSC22D3, TTC39C, TTPAL, TUBA1B, TUBB, UBE2W, UBE2Z, UBQLN1, UGCG, USP39, VWCE, WAC, WNK1, YAF2, ZBED6, ZBTB10, ZBTB41, ZBTB43, ZBTB7A, ZFAND5,
ZFP91, ZKSCAN7, ZNF24, ZNF28, ZNF451, ZNF462, ZNF592, ZNF710, ZNF800

Targets supported by qCLASH (1):
- SIX5 (SIX homeobox 5)

microRNA: hsa-miR-624-5p
